SANGUINARIUM CHLORIDE
Homo sapiens, Harmonizome dataset DGIdb Drug Targets 2026

Link: https://dgidb.org/results?searchType=drug&searchTerms=SANGUINARIUM CHLORIDE
Set type: drug
Association: protein-drug associations by data aggregation and curation
Measurement: association by data aggregation

Genes (8):
MPHOSPH8, POLB, MAPK1, FEN1, POLI, IDH1, MAPT, EHMT2
